# Human enterovirus 79 1A (VP4)

Organism: Homo sapiens
Source: Enrichr library Virus-Host PPI P-HIPSTer 2020
Set type: human proteins that interact, or are predicted to interact, with a virus or viral protein
Resource: http://phipster.org/

Genes (16):
ACTB NMT1 UBC SRC CMAS UBD CUL3 STAT1 STAT3 SUMO1 GRB2 ACTA1 ATM SQSTM1 PFAS SUMO2
